Organism: Homo sapiens
Source: Enrichr library DSigDB
Set type: genes related to a drug: targets, kinase assay hits, perturbation signatures and literature links
Resource: http://tanlab.ucdenver.edu/DSigDB/DSigDBv1.0/

Genes (23):
ABCB1 ADRB1 ADRB2 AR ASAH1 ASNS CYP1A2 CYP2C19 CYP2C9 CYP2D6 CYP3A4 DEPP1 FNDC4 GDPD3 INHBE KCNH2 LSS NR0B2 NUPR1 PHYH SERPINA3 SLC2A3 WIPI1

Gene set: sotalol CTD 00006767
